Phenotype: increased heart left ventricle wall thickness
Species: Mus musculus
Database: Mouse Genome Informatics, Mammalian Phenotype annotations of single-gene genotypes
Description: increase in the depth of the cardiac wall of the heart left ventricle
Identifier: MP:0021157
Synonyms: thick left ventricular wall
Parent terms: is a thick ventricular wall; is a abnormal heart left ventricle wall thickness
Child terms with annotated genes: increased heart left ventricle posterior wall thickness (5); increased heart left ventricle septal wall thickness (2)

Genes whose perturbation gives this phenotype (10):
- Adm (adrenomedullin): Adm<tm1Hku>/Adm<+> PMID:14620929
- Cav1 (caveolin 1, caveolae protein): Cav1<tm1Mls>/Cav1<tm1Mls> PMID:14690422
- Cav3 (caveolin 3): Cav3<tm1Mls>/Cav3<tm1Mls> PMID:12138167
- Cmtm3 (CKLF-like MARVEL transmembrane domain containing 3): Cmtm3<em1Wlh>/Cmtm3<em1Wlh> PMID:37229825
- Des (desmin): Des<tm1Cba>/Des<tm1Cba> PMID:11827695
- Idua (iduronidase, alpha-L): Idua<tm1Efn>/Idua<tm1Efn> PMID:15979918
- Igf2r (insulin-like growth factor 2 receptor): Igf2r<tm2Arge>/Igf2r<+> PMID:8806828; Igf2r<tm1Arge>/Igf2r<+> PMID:8806828; Igf2r<tm2Arge>/Igf2r<tm2Arge> PMID:8806828; 1 more
- Lamp2 (lysosomal-associated membrane protein 2): Lamp2<tm1Psa>/Lamp2<tm1Psa> PMID:28526246
- Lbx1 (ladybird homeobox 1): Lbx1<em1Mwil>/Lbx1<em1Mwil> PMID:34906895
- Mir503hg (Mir503, Mir351, and Mir322 host gene): Mir503hg<em1Jina>/Mir503hg<em1Jina> PMID:36929003

Further genes annotated to more specific terms (3):
- Atp2a2 (ATPase, Ca++ transporting, cardiac muscle, slow twitch 2)
- Mmp9 (matrix metallopeptidase 9)
- Fkbp1b (FK506 binding protein 1b)
